OCI-AML3
Homo sapiens, Harmonizome dataset Klijn et al., Nat. Biotechnol., 2015 Cell Line Gene Expression Profiles

Human acute myeloid leukemia cell line; established from the peripheral blood of a 57-year-old man with acute myeloid leukemia. (BRENDA Tissue and Enzyme Source Ontology, BTO_0004620)

Set type: cell line
Association: gene-cell line associations by differential expression of gene across cell lines
Measurement: gene expression by RNA-seq

High expression (1625):
LINC00482, FRAT1, TMEM121B, DZANK1, FAM32A, RNH1, IRF2BP2, AK2, LSM8, ZNF230, ORAI3, ZDHHC3, FAM78A, MAP1LC3A, PTPN7, SIMC1, AHRR, EXOSC7, MTRNR2L1, SATB1, B3GNT2, ARL8B, IL17RA, GRB2, PLAC8,
RPL26, AKAP8, FP6628, KIAA0930, ZNF438, C1orf162, SNORD76, SERPINB8, STK11, FRAT2, SNORD54, CTDNEP1, UBXN8, OSBPL5, EEF1G, FBXL19-AS1, MEF2D, APOBR, TARBP1, RUMY1, STAR, ATG16L2, FCER1G, LYST, PLD6,
RPL37, ST7L, RABL2A, RILPL2, IL10RB, DENND1A, LINC00926, PRG4, RPL38, LOC100287042, PTPN6, CEBPD, IMPDH2, UQCRHL, MRTFA, PYGL, CEBPA, ZBTB35, FES, RASSF4, ANKRD13D, SMYD3, TMEM170B, MOSPD3, TMCO6,
LOC648771, SIRPB2, LTB4R, SLC25A19, LAT, PPP1R27, LTC4S, ST3GAL3, CFD, IRF5, MICAL1, PLPPR3, CD101, NUDT7, MDM4, SNX32, ZNF516, SNORD10, LDHC, LRIF1, FBXO4, NUDT18, TMCC1-DT, NAV3, ETV6,
PSMA3-AS1, RNF166, LOC100130331, PRKCD, RAB24, TUBA8, KLHDC1, ZFP36L2, LAT2, RMND1, ACRBP, TNFAIP8L2-SCNM1, BAHCC1, OSCAR, GRAMD4, RBM34, ZNG1F, PROCA1, BCL2L2-PABPN1, CCDC59, PHF10, ANP32B, LENG9, PABPN1, NPIPB11,
VCF1, ATP6V1B2, SCLT1, PDE7A, NT5M, CITED2, ADGRA2, THAP1, OTULINL, ZNF622, MIF4GD, LIPT1, NAIP, SLC75A1, LOC644936, EIF4EBP3, BLM, ATXN3, SCNM1, EEF1AKMT1, EIF3D, TRIM4, SNORD36C, RPL13AP5, N4BP2L2-IT2,
ZNF658, MLST8, ITGB2, PIWIL4, RFLNB, LEO1, RPL7, SFT2D1, MCMDC2, LOC202181, SNHG6, LYSMD2, MTRNR2L8, TRA2A, C3orf62, MT-TT, TMC6, RNF146, CHSY1, CENPH, CNOT8, TOP1MT, ZNG1B, RPL23A, CNST,
FAM43A, TGFBR1, SATB2, CD4, TRIM35, HSP90AA4P, CAMTA2, NAGA, FAM86B3P, LOC283588, THBS4, N4BP2L2, HAUS4, PTK2B, IRX5, RPGR, MT-TL1, MAPKAPK2, PSTPIP1, SNHG3, RPS24, RPS10P7, ADSS2, SNORD50A, FSAF1,
ZCWPW1, PRXL2C, SNORD35A, ANKS1B, TMA16, CPT1B, LRRC8D, MTRNR2L2, ZNF789, RSPO1, LOC283038, B3GALT6, FTO-IT1, SEMA3F-AS1, USP4, SNORA67, SYF2, ZNF700, MSRA, APAF1, MSH5, MSH5-SAPCD1, UTP6, MST1, NPIPB4,
SEC11A, TRPM2, BATF3, TAOK3, WDR70, C10orf143, DDX42, AMY2B, CARD9, ATG13, ZNF394, AGO4, PI4KAP1, ELP3, RBFA, GLO1, MRPL44, PYCR2, RPL15, TMC8, NAAA, EXOC3, NKRF, VSIR, GRK2,
WHAMMP1, CAMK1, TAPT1-AS1, LOC100129104, NPIPA5, PRDM12, FLJ37035, MIS18BP1, CHKB-CPT1B, LRRC8C, TENT2, LOC400590, GPSM3, PILRA, ZNF124, SREK1IP1, ZNF830, CCT8, TERT, PTGER4, CATSPERE, ALAD, METTL17, METTL25, SEC23B,
CACYBP, DAP3, RSL1D1, C15orf61, LOC100507564, MIR4271, PLCB2, ATRIP, NOCT, LOC401320, SNORD47, ADAM1A, PDCD7, MIRLET7BHG, TRIM65, POLR1F, RPL13A, DAZAP2, KDM4A-AS1, NACA4P, DUSP12, PABPC3, PDZD7, PIK3AP1, CLTCL1,
LOC100506548, EIF3E, RPS20, KCNAB2, HSD17B11, SNHG8, MIR3654, SLC2A9, GPCPD1, TRIR, COQ8A, NIT2, RHOG, DENND10P1, CERS5, C9orf85, SLC15A2, MIP, RBM22, NPIPB3, PDCD6, CHCHD7, SNORD14B, DUSP7, SAPCD1,
COLQ, PABPC1, RPL32, PPIEL, NUDT4B, GMFG, PCLAF, TMEM138, GAS5, RAB37, UPK3BL1, RNF220, GFI1, SLC66A1, SNHG5, ADGRA3, NPFF, RASSF2, ERMAP, MT-TA, CCZ1B, SNORD104, RUNX2, ARPC4, ZNF133,
WAC-AS1, ACCS, IDI2, CALCOCO2, MYO1F, AKAP7, CIRSR, SRGAP2, CLK3, ARRB2, LOC100130219, RHOA, PTPRE, CCNB1IP1, ZNF692, DCPH1, AGTRAP, C1orf56, RXRA, RPS6KA1, GIGYF1, KLF16, PYCARD, LTA4H, TMEM42,
PAXIP1-AS2, BRIX1, IKBKE, SRP54-AS1, ORMDL1, ZFR, MEPCE, LARP7, EEF1A1, DISC1, ADAM32, TXN2, UHRF2, HEATR4, ARHGDIB, UBE2G2, LOC100506114, PAN3, ZBTB33, NCOA4, TFAP2E, B3GALNT2, RPL35A, MIR3916, LOC440600,
TOMM20, MT-TN, CCDC25, STAC3, VHL, RPS13, RPL30, FEZ1, SUZ12P1, DGKZ, PPP3CA-DT, NACA2, LOC441124, RPL34, NACA, SNORD34, ZBTB14, CCDC71, ARHGAP1, SNRPA, BLOC1S4, MBNL1, KTI12, SNORD38A, DOK3,
LPCAT1, HDHD5, RPL36, LSMEM2, LINC01000, LOC646719, WDR37, RUMY4, TMEM267, TP53INP2, ZNF862, LOC100507419, KLRA1P, C2orf42, GCNA, ROPN1L, NUDT19, ARMH1, TMEM266, POLG2, FAM228B, SYNE3, PYCARD-AS1, DARS1, CNOT7,
SNORA24, PLEKHA8P1, LOC729088, GAS5-AS1, MYB, CLK2, HNRNPC, COQ2, SETDB1, TAF12, CHTOP, PRMT7, NPIPA2, AGAP6, SNORD14A, CHMP4A, NUDT13, CLHC1, HOMER3, SSB, HNRNPU, RPL37A, FNTA, HSPA6, NIFK-AS1,
RPL23P8, HEBP2, TPP1, PWWP2A, MIR4263, PSMB10, SNORA44, NSMCE3, VAMP8, TMC3, RPL36A, DENND10, PGLS, MRPS14, CCAR1, ZNF25, SNORD78, THAP10, RBM25, MTRES1, C9orf78, MAX, C16orf86, MYO1G, DOCK10,
NDUFS2, SNRNP35, H3-5, BRICD5, HCLS1, AGER, GSAP, RGS19, RC3H1, LYG2, TNFSF13B, TAS2R20, LAMTOR2, ZNF276, RASSF1, NEK8, SRSF5, LOC100507520, NUCB2, EIF3H, RPS15AP10, MOB3A, PPP1R15B, PRICKLE1, FLJ44635,
SEMA3G, ARHGEF6, LOC100508408, ZNF195, RPS8, SNORD36B, IKBKE-AS1, SRRT, NXPE3, BAZ1A, ANP32CP, METAP1D, SPTLC2, FBXL5, SS18L2, CPNE2, HIP1, TSNAX-DISC1, LOC100506679, RUMY2, FLRT1, RRS1, ADIPOR2, ZBTB7B, AFMID,
CHKB, KANSL1-AS1, PCMTD1, TBCE, FRG1, STING1, RPL12, DMXL2, CAPG, METTL25B, LUC7L2, RNF207, MFSD1, ARHGAP4, MT-TG, CDT1, RPS6, MT-TV, LRRC37A2, EDEM3, IMP3, ATP5MC2, CZIB, BID, TNPO3,
SNHG32, GPR68, MYPOP, RPL14, GCSHP3, MICU1, SHISAL2B, CEPT1, PRORSD1P, STRADA, MCTP1, MTM1, CCDC73, MRC2, SNORD44, C22orf15, MED30, PIGB, TRAF3IP3, TIAL1, MIR1254-1, BTF3, APBB3, SNORD36A, MND1,
EIF2D, ACTR2, RNF113A, ERICH1, NRG4, SNAI3-AS1, IL10RB-DT, SNHG16, ZMAT2, SNORA41, MGST2, CCDC78, USE1, RPS23, TSC22D4, ARRB1, ARNT, LOC100506472, FBXO24, SNORD81, MTPAP, C1orf53, EDEM1, RPL28, SCAF4,
CIMAP1B, NIPSNAP3B, SEPTIN5, FANCE, ANKRD44, MSS51, TRABD, LOC643387, DENND3, ZNF189, ABRAXAS2, FAM185A, NPIPA3, UQCRB, RPLP2, PUS1, CTDSP1, RPL18A, SEPT5-GP1BB, RASGRP4, LINC01547, TNFSF12-TNFSF13, UCN, MTRR, ADPGK,
B3GAT2, GABARAP, ARHGAP9, LRCH4, FTH1P3, ANP32E, ELL, SNHG29, NUDT4, LOC283693, PGBD2, CARD8, TMEM167A, EML3, TEX264, SETD4, LYG1, BTF3L4, TRAPPC5, UBXN2B, MT-TF, PABPC1L, WDR27, MGC16142, MIR4712,
UCHL5, PYM1, LOC100288778, LARS1, MID1IP1, PI4KAP2, CYBC1, ARHGAP45, RABL2B, NOP58, RPL13, GANC, GMIP, SFXN3, RPP25L, NAA80, POLR1HASP, TARS1, CDK3, TADA2A, C6orf120, BRD1, DNM1P35, MCM3AP-AS1, ZGRF1,
CHRAC1, TBC1D10B, FHL3, MIR3064, RAC2, SNORA75, SLC25A16, UBA52, ADCK5, SPIDR, RPL29, SUZ12, OPRL1, NIPBL, SNORD4A, TMOD4, DAP, CCDC13, RBM5, LOC100288637, LINC00921, DRAM2, ZNF169, DNAJC21, INPP5B,
RPL22L1, ELP5, ZNG1A, STAG3L2, PPP1R8, COMMD6, TATDN3, AKNA, LYL1, SETD1A, MGC27345, RPL3, PRR14, LOC100507557, DCLRE1C, TRAPPC11, EIF4G3, NFKBIL1, MT-TK, MRAS, ZSWIM7, TYMP, ABCB10, PNRC2, POLR2J2,
LMNB1, CFP, MRPL36, EIF2S2, CATSPER1, ITIH4, TP53, INE2, C1QTNF3, LRRCC1, PLAC8L1, C1RL, SNRK, DCTD, TREX1, TMEM69, MYH3, ASH2L, CEP20, NAT1, SRSF6, OGFRL1, SMIM19, ZKSCAN8P1, TTLL1,
MT-TP, UBE2R2, MIR3682, IL6R, ZFAND1, LINC00324, LINC01003, JUND, SLC2A5, ABCF2, TEN1-CDK3, MSN, ZNF763, NSMAF, EAF2, LYN, SCO2, RPS12, ALDH1L2, ADAT2, CCDC61, RPL22, HOOK3, CEACAM19, POLR2J3,
BABAM2, FRY, RNR2, WBP1L, H3P6, SUB1, EIF3J, TRIM21, RNPC3, SAMHD1, ZNF768, RNASEL, CATSPER2, THOC3, ARFGAP2, RPL27A, SLC22A4, SPATA7, SDR39U1, RPL31, SLC39A11, CCDC106, PMPCB, LOC100506844, BCDIN3D,
MCM6, MYL5, ATP6V1E2, ERLIN1, CMA1, MIR1909, EIF5B, C6orf163, WDR83OS, SRSF7, LOC653160, ZFP36, APEX1, LINC01134, PTPN2, ABHD14A-ACY1, IKBKB, EVL, CORO1A, ABRAXAS1, ABHD17B, CCDC88B, NCKAP1L, RCOR3, PIK3CD,
HELQ, ACADM, RNASET2, CCDC28A, RPL23, C6orf62, GRIPAP1, RPL27, TCERG1, KYAT3, R3HCC1, PRR11, WDR89, LSMEM1, RPS3A, SCIMP, SNORD12B, MIR7-1, MAPKAPK3, CD14, CHMP7, PIGU, BCL2, PHF7, CRNDE,
C12orf76, AGPAT5, ARPC3, RPS15A, CISH, EXOSC1, CYP4V2, LRRC75B, RCCD1, REV1, DRC8, PIK3CB, ACY1, ING3, RBM48, SLC39A3, EXOSC10, LIN9, NMI, LOC286367, PCM1, STAT6, MAN2B1, SNORD68, RASSF5,
VPS28, SARAF, KLHL20, SEC63, NFE2, SF3B6, ARID4A, INAFM2, EFCAB13, ZNF282, SAP25, ANKRD13C-DT, CSPP1, FAM86HP, PHOX2A, TNFSF12, EXOSC8, PABPC4, MRPL9, PPP2R2A, KATNAL2, RPL10A, LGALS8, RPL36AL, USP20,
PILRB, CD68, MT-TH, SRSF11, NBR2, SDHAF3, TMEM81, LOC283887, UBE2I, DORIP1, EIF4EBP1, ATF4, NXT2, ANAPC4, ZFP69, DNAH1, WDR83, RPS25, STMP1, TGFB1, GTF3A, GOLPH3, LINC01061, FUT4, TEN1,
HYAL3, ARHGEF1, GPBP1L1, IRS2, TPM3, COPS4, PMS2P5, MT-TW, PARL, LOC100131564, FAM107B, CEP95, CDC42, THOC7, PRR34, LEPROTL1, ZRANB2-AS1, CDC42SE1, UBE2Q1, ZNF85, DCAF7, SNORD49A, SENP8, CWC25, SPG21,
PRIMPOL, CDC42EP3, BTBD18, LOC100287329, RALGAPA2, ZNF783, CBX3P2, HNRNPA1P10, SEMA4A, CHCHD10, PPP1R10, RBBP6, MEI1, TRMT10C, CIDEB, PATL2, C4orf46, LOC100130691, SNAI3, SH3KBP1, MRPL45P2, MRPL45, RPL18, TMEM131L, POLR1D,
RSL24D1, TRIM11, YPEL2, MITD1, CEBPG, TMBIM4, OSGEP, KLHL8, GGPS1, CHRNE, MRPS25, LTB4R2, SNORD18C, KLHL29, ARHGAP30, JDP2, TDP1, DUT, CNTD1, MYBPC3, HASPIN, PCGF1, CYB5D2, PHF21A, HDAC10,
CCDC159, ZNF280D, TSPOAP1-AS1, SIAH2, CPSF4L, CCDC18, SNORD31, METTL14, MIR877, TLDC2, TSNARE1, FTCDNL1, MMS19, MLYCD, CLNS1A, USP6, FYRD1, ITGB1BP2, ACTA1, HNRNPA3P1, TMEM218, PCP2, SNORA73B, C8orf44, TDRD7,
SNORD12C, WDFY1, HHEX, MAK16, MTERF3, RPLP1, PTRH2, YWHAEP1, SNORD98, NADK2, MRPL33, TBCA, MIR3658, CMC1, PRR34-AS1, SH3BGRL, LINC00938, RACK1, VPS37A, ATP23, DHODH, NDST2, PRO0611, SPAG7, PLAG1,
LOC100506458, H3-3A, CD302, BRD9, NOL8, MFNG, SNORD73A, PDCD2, TRIM27, LAMTOR4, ZNF117, TMEM35B, TAF8, MIIP, AZI2, ELOC, CLEC2D, STXBP2, WSB1, LOC649330, SNORA48, FAM193B, PTDSS1, ABHD15, ECH1,
RECK, KASH5, ZMYM6, RABIF, TBC1D5, SMARCD2, TAS2R14, SUPT4H1, MASP2, LSM2, GRIN3A, MEIS1, TSNAX, ZSWIM3, CBS, TTI2, AHCTF1, NT5C, UNC93B1, DEAF1, SNTB1, PMCH, EMILIN2, GNB5, SNORD65,
CCER2, MIR1279, OPN3, HADHB, SRSF3, LOC401052, SIRPA, UBE2V2, OCEL1, PJVK, HMGB2, ZNF37BP, THG1L, GPR35, ASS1, RNF138, SNHG7, ING4, LRRC39, MTERF1, AGAP3, HDDC3, MIR1226, RPAIN, GATD3,
CD37, EIF3L, HNRNPCL1, DET1, UBE2B, SCCPDH, APRG1, C1orf216, GIT2, LOC100506518, ZNF146, LOC100130157, CERS1, TOMM6, SNORD21, PSMG2, TRNT1, SACM1L, USF1, CMSS1, CHST11, KMO, LOC100147773, DDX55, IQCH-AS1,
PHYH, SLC4A5, LHX4-AS1, TNRC6C, SRSF2, RFXANK, CSGALNACT2, FBXL20, UNC79, TIMM9, INTS10, TMEM198B, ZFAS1, AIMP1, NLRP9, YARS1, AHSA2P, BMP8B, NLRC4, DKFZP586I1420, CAPZA1, MRPL24, RPS9, RNF167, HMGN1,
CHADL, SMIM3, CCT6A3P, NSUN4, SNORD35B, LOC644794, SNU13, HDHD2, NAP1L1, PFDN2, FBXO43, YY1AP1, TRIQK, CA5BP1, LOC390806, LOC401127, TAF1, NOP14-AS1, ERP29, RAD9B, UBA7, SULT1A3, NIFK, USP21, CARD6,
SNRPB2, SKI, ZNF34, BEGAIN, SNORA7A, TCTA, ANP32A-IT1, EPB41L4A-AS1, NKAPP1, ZACN, RIOX1, METTL18, ZNF277, ALKBH4, MSTO2P, ZC3HAV1, NOM1, UBXN1, CAPN3, ZC3H11A, VCPKMT, TASOR, CHD1L, PIH1D1, ZNF407-AS1,
MT-TC, DESI1, PARP8, SPHAR, MT1F, TNFRSF1B, MT-TY, MAPK14, INSR, ITGAL, ENGASE, SLC11A1, MRPS33, LOC391322, IFFO1, NOPCHAP1, SNORD87, DCTN6, BRD3OS, ZNF75D, ATG3, DGLUCY, ZNF524, TPK1, MBLAC2,
ERCC5, LINC00852, LOC100289495, CCZ1, FKBP8, WDR91, E2F3, ACOX3, MRPL16, EIF5AL1, TERF2IP, CROCCP2, ATG7, SCARNA9, TFAP4, SPDYA, BTBD7, SNORA33, CSK, TLE6, SLC25A37, ZNF490, FNBP1, HP1BP3, DENND4B,
MIR564, COX20, SPEN-AS1, CWC27, TXNDC12, SNHG20, TMPRSS9, ZXDC, PLPBP, LOC100506248, MIR1244-2, SUGP1, UBE2E1, INKA1, SNORA17B, GALT, ADM2, ACSL1, MIR1244-1, GDI2, DCAF8, TUBE1, PCK2, LOC283788, AGTPBP1,
QARS, TRA2B, IZUMO4, ARHGAP17, C8orf82, UBE2MP1, PCBP2, ALG1L2, RIDA, IFNAR2, ZNF174, CTU1, PHF23, RRP7A, HERC2P10, SMNDC1, EEF1B2, EIF3M, NCSTN, MCPH1, DROSHA, CRYGS, RAB18, PHKG2, TLK2,
TMEM91, SNORD60, DDX39A, SELPLG, UQCC4, C2orf69, C2orf76, RNASEH2B, RPL5, LOC100289098, SLBP, CNDP2, MT-TD, LAPTM5, NAT10, ZNF143, SOWAHD, GTF2B, DENND6B, SNORD58C, GP6, PIGC, GNL3, MDS2, GPN3,
LINC00342, NFATC1, CPPED1, RPL19P12, TONSL, CBX3, MYLIP, PRR13, MMP25, OXCT1, DTWD1, PPIL3, TRIM38, PA2G4P4, CLK4, ZNF669, METTL23, SCARNA2, VRK1, PACC1, MORC3, C1QBP, LOC148413, ACSBG2, PLIN5,
SREK1, GGA3, OGT, MRPS21, HADHA, DAZAP1, CDK5RAP3, LOC100506639, KMT2E-AS1, HNRNPK, DPP7, FAM117A, FAM133B, DLX1, DHRS4L2, POC5, NKTR, ETFRF1, RPS14, PSAT1, GLIPR2, HPF1, SUMO1P3, NFATC2IP, SNORD51,
RPS29, FNBP4, SIPA1, NFATC3, TMEM101, MORF4L1, VAPA, TMEM183A, LOC407835, TCIRG1, NUP50-DT, IAH1, LOC100289511, ZNF624, ZC3H10, GNA13, PNISR, NATD1, POLN, IRAK4, CYRIB, ZNF333, CFAP73, U2AF1L4, KIF15,
NUDT3, CARD8-AS1, WAPL, CNOT4, LSM7, RSU1, PTRHD1, SLC7A6OS, CLDN15, PLD3, CD27-AS1, SPDYE3, DNAJC8, GAB3, ZMYND19, TOR1A, RAP1GDS1, USP50, ARPC4-TTLL3, HAUS3, LETMD1, LLPH, LYAR, SNORD79, ZBTB12,
MIR4461, DHRS12, TOMM20L, FCRLB, LOC100507487, TARDBP, MGC16275, KRABD5, SNORA72, SNORA27, BBIP1, LRRC27, LSM1, LOC100129033, SLC1A4, TAF1D, JARID2, RBMX, ANGEL2, GABPB1-AS1, BCLAF1, SLC43A1, PGP, GAS6-AS1, CDNF,
STAG3L3, ENOSF1, RUSC1-AS1, PPP6R1, CCDC7, TSEN2, RCC1, NME9, SPATA24, CNPY3, NAIF1, MIR324, IVNS1ABP, RBMX2, PPP3CB, MIR4761, PTPN18, SNORD102, PIGP, CORO7, TLCD3B, KCTD12, SNORD58A, MXI1, DEF6,
AP1S2, DNAJC7, RBM6, PHYKPL, OXLD1, RPS27, ENSA, SEC31B, CARS1, NLRP1, SNORA62, MIRLET7D, MT-TM, CAT, POLR1H, METTL5, ABHD1, CCDC154, RWDD2B, DDX5, CCNDBP1, MTMR7, LOC100506276, PXK, DALRD3,
NSL1, ANGPT2, BST1, RINL, LINC00957, PIPOX, RBM8A, BMP8A, MBD4, ADPRM, NDUFV3, ALDH9A1, OSR2, HEXA-AS1, ACIN1, SNORD24, TOP2B, CNBP, HNRNPDL, LOC644762, QTMAN, WARS1, NXF1, PRPF39, EIF3J-DT,
NOP53, ZNF546, OXA1L, STX6, EPRS1, SNHG28, ME2, THUMPD3-AS1, ALDH8A1, PCBP1, TOPORS, BAG1, ERI1, NFKBIE, EIF4B, DCP2, TMEM209, TANK, MAN2C1, MT-TS2, PPIH, COMT, PAIP2, GYG2, TFR2,
SNORA3B, ARID4B, RPL4, TXNIP, GNAI2, GON7, HDDC2, PSMC3IP, METTL2B, ABHD14B, RNF122, NPIPB5, LYRM7, NEK7, LOC100506730, POC1A, LINC01347, IDNK, LPXN, SMAP2, PREX1, ATXN7L1, MIR939, MRPS18C, PPP3R1

Low expression (13):
- METTL9 (methyltransferase 9, His-X-His N1(pi)-histidine)
- TTC21A (tetratricopeptide repeat domain 21A)
- GOT1 (glutamic-oxaloacetic transaminase 1)
- CKMT2 (creatine kinase, mitochondrial 2)
- MIR2110 (microRNA 2110)
- TCP11L1 (t-complex 11 like 1)
- PRDM11 (PR/SET domain 11)
- RAB30 (RAB30, member RAS oncogene family)
- LOC440300 (chondroitin sulfate proteoglycan 4 pseudogene)
- DLG1-AS1 (DLG1 antisense RNA 1)
- ZNF664-FAM101A
- NHLRC2 (NHL repeat containing 2)
- GOLGA2P7 (GOLGA2 pseudogene 7)
